Relations of Homo sapiens MIS12 in curated interaction databases, through Pathway Commons

MIS12 interacts with ADNP (BioGRID) [PMID 24981860]; ADNP2 (BioGRID) [PMID 24981860]; APOA1 (IntAct/BioGRID) [PMID 20360068]; ARPC1A (BioGRID) [PMID 35271311]; ATAD5 (IntAct/BioGRID) [PMID 26496610]; BUB1 (IntAct/BioGRID) [PMID 17981135, 20360068, 21199919, 26186194, 28514442, 33961781]; BUB1B (IntAct/BioGRID) [PMID 17981135, 20360068, 25852190]; CAMSAP3 (BioGRID) [PMID 35271311]; CBX1 (IntAct/BioGRID) [PMID 24981860, 27705803, 35271311]; CBX3 (BIND/IntAct/BioGRID/HPRD) [PMID 15502821, 24981860, 27705803, 33961781]; CBX5 (BIND/IntAct/BioGRID/HPRD) [PMID 15502821, 20231385, 20562864, 21199919, 24981860, 27705803]; CDKN2A (IntAct/BioGRID) [PMID 26496610]; CENPC (IntAct/BioGRID) [PMID 20360068, 26496610, 28514442, 33961781]; CHAF1A (BioGRID) [PMID 24981860]; CHAF1B (BioGRID) [PMID 24981860]; CHAMP1 (BioGRID) [PMID 24981860]; CHD4 (BioGRID) [PMID 24981860]; CKAP2 (IntAct/BioGRID) [PMID 26496610]; CLASP1 (BioGRID) [PMID 35271311]; DNAJA1 (BioGRID) [PMID 36269765]; DNAJC7 (BioGRID) [PMID 35271311]; DSN1 (BIND/IntAct/BioGRID/HPRD) [PMID 15371340, 15502821, 15824131, 20360068, 20404110, 21199919 and 8 more]; EGLN3 (IntAct/BioGRID) [PMID 26972000]; EHMT1 (BioGRID) [PMID 24981860]; EHMT2 (BioGRID) [PMID 24981860].
MIS12 interacts with FBXO38 (BioGRID) [PMID 30804394]; FGA (IntAct/BioGRID) [PMID 20360068]; FGB (IntAct/BioGRID) [PMID 20360068]; GAS2L1 (HPRD) [PMID 15502821, 15824131]; GYPA (BioGRID) [PMID 33961781]; H3-3A (BioGRID) [PMID 36089195]; H3-3B (BioGRID) [PMID 36089195]; H3C1 (BioGRID) [PMID 36089195]; H3C10 (BioGRID) [PMID 36089195]; H3C11 (BioGRID) [PMID 36089195]; H3C12 (BioGRID) [PMID 36089195]; H3C2 (BioGRID) [PMID 36089195]; H3C3 (BioGRID) [PMID 36089195]; H3C4 (BioGRID) [PMID 36089195]; H3C6 (BioGRID) [PMID 36089195]; H3C7 (BioGRID) [PMID 36089195]; H3C8 (BioGRID) [PMID 36089195]; HNF4A (BIND) [PMID 14988562]; HP (IntAct/BioGRID) [PMID 20360068]; HSFY1 (IntAct/BioGRID) [PMID 28514442]; HSFY2 (IntAct/BioGRID) [PMID 28514442]; HSP90AA1 (BioGRID) [PMID 20404110, 36269765]; HSPA4 (BioGRID) [PMID 35271311]; HSPA8 (BioGRID) [PMID 36269765]; HSPH1 (BioGRID) [PMID 36269765].
MIS12 interacts with KCTD2 (IntAct/BioGRID) [PMID 26496610]; KIF2B (IntAct/BioGRID) [PMID 28514442, 33961781]; KLC2 (IntAct/BioGRID) [PMID 26496610, 35271311]; KNL1 (IntAct/BioGRID) [PMID 15371340, 15502821, 20360068, 21199919, 23334297, 24981860 and 2 more]; LRIF1 (BioGRID) [PMID 24981860]; MAFF (IntAct/BioGRID) [PMID 24981860, 26186194, 28514442, 33961781]; MARK2 (BioGRID) [PMID 35271311]; MDC1 (IntAct/BioGRID) [PMID 29656893]; MRPL17 (IntAct/BioGRID) [PMID 24981860]; MRPL20 (IntAct/BioGRID) [PMID 24981860]; MRPL49 (IntAct/BioGRID) [PMID 24981860]; NDC80 (IntAct/BioGRID/HPRD) [PMID 15371340, 15502821, 15824131, 20360068, 21199919, 26496610 and 2 more]; NSL1 (BIND/IntAct/BioGRID/HPRD) [PMID 15371340, 15502821, 15824131, 20231385, 20360068, 21199919 and 7 more]; NUF2 (IntAct/BioGRID) [PMID 15371340, 20360068, 26496610, 33961781, 35271311]; PCGF6 (BioGRID) [PMID 24981860]; PIGR (IntAct/BioGRID) [PMID 20360068]; PMF1 (IntAct/BioGRID/HPRD) [PMID 15371340, 15502821, 20360068, 21199919, 24981860, 25416956 and 5 more]; POGZ (BioGRID) [PMID 24981860]; PPP1CA (IntAct) [PMID 20360068]; PURG (IntAct/BioGRID) [PMID 24981860]; RBBP4 (BioGRID) [PMID 24981860]; RPS19BP1 (BioGRID) [PMID 24981860]; S100A2 (BioGRID) [PMID 33961781]; S100A6 (BioGRID) [PMID 33961781]; S100P (BioGRID) [PMID 33961781].
MIS12 interacts with SCAI (BioGRID) [PMID 24981860]; SERPINA1 (IntAct/BioGRID) [PMID 20360068]; SGO1 (BioGRID) [PMID 24981860]; SKA1 (BioGRID) [PMID 22371557]; SPC24 (IntAct/BioGRID/HPRD) [PMID 15371340, 15824131, 20360068, 23334297, 24981860, 26186194 and 4 more]; SPC25 (IntAct/BioGRID) [PMID 15371340, 20360068, 23334297, 24981860, 26186194, 26496610 and 3 more]; SUGT1 (BioGRID) [PMID 20404110, 22869522]; TBC1D4 (BioGRID) [PMID 35271311]; TF (IntAct/BioGRID) [PMID 20360068]; TJAP1 (IntAct/BioGRID) [PMID 26496610]; TPST2 (BioGRID) [PMID 33961781]; TRAPPC4 (BioGRID) [PMID 35271311]; TRAPPC8 (BioGRID) [PMID 35271311]; UBE2M (BioGRID) [PMID 28581483]; WIZ (BioGRID) [PMID 24981860]; XPO1 (BioGRID) [PMID 26673895]; YBEY (IntAct/BioGRID) [PMID 24981860]; YWHAB (BioGRID) [PMID 35271311]; YWHAE (BioGRID) [PMID 35271311]; YWHAG (BioGRID) [PMID 35271311]; YWHAH (BioGRID) [PMID 35271311]; YWHAQ (BioGRID) [PMID 35271311]; YWHAZ (BioGRID) [PMID 35271311]; ZNF644 (BioGRID) [PMID 24981860]; ZWINT (BIND/IntAct/BioGRID/HPRD) [PMID 15371340, 15502821, 15824131, 20360068, 21199919, 24981860 and 5 more].
MIS12 is in a complex with CBX5 (CORUM) [PMID 15502821]; DSN1 (IntAct/CORUM) [PMID 14681455, 15502821, 21633384, 23418356]; KNL1 (CORUM) [PMID 15824131]; NDC80 (CORUM) [PMID 15824131]; NSL1 (IntAct/CORUM) [PMID 14681455, 15502821, 21633384, 23418356]; PMF1 (IntAct/CORUM) [PMID 14681455, 15502821, 21633384, 23418356]; SPC24 (CORUM) [PMID 15824131]; ZWINT (CORUM) [PMID 15502821, 15824131].